TG(20:4(8Z,11Z,14Z,17Z)/20:0/22:6(4Z,7Z,10Z,13Z,16Z,19Z))
Homo sapiens, Harmonizome dataset HMDB Metabolites of Enzymes

Link: http://www.hmdb.ca/metabolites/HMDB55559
Set type: metabolite
Association: protein-metabolite associations by manual literature curation
Measurement: association by literature curation

Genes (34):
- APOA1 (apolipoprotein A1)
- APOA4 (apolipoprotein A4)
- APOA5 (apolipoprotein A5)
- APOB (apolipoprotein B)
- APOC3 (apolipoprotein C3)
- APOE (apolipoprotein E)
- CD36 (CD36 molecule (CD36 blood group))
- CEL (carboxyl ester lipase)
- CES1 (carboxylesterase 1)
- CETP (cholesteryl ester transfer protein)
- CPT1A (carnitine palmitoyltransferase 1A)
- CPT1B (carnitine palmitoyltransferase 1B)
- CPT2 (carnitine palmitoyltransferase 2)
- DGAT1 (diacylglycerol O-acyltransferase 1)
- DGAT2 (diacylglycerol O-acyltransferase 2)
- LIPA (lipase A, lysosomal acid type)
- LIPC (lipase C, hepatic type)
- LIPE (lipase E, hormone sensitive type)
- LIPF (lipase F, gastric type)
- LIPG (lipase G, endothelial type)
- LPL (lipoprotein lipase)
- MGLL (monoglyceride lipase)
- MOGAT1 (monoacylglycerol O-acyltransferase 1)
- MOGAT2 (monoacylglycerol O-acyltransferase 2)
- MOGAT3 (monoacylglycerol O-acyltransferase 3)
- MTTP (microsomal triglyceride transfer protein)
- P4HB (prolyl 4-hydroxylase subunit beta)
- PLB1 (phospholipase B1)
- PNLIP (pancreatic lipase)
- PNLIPRP1 (pancreatic lipase related protein 1)
- PNLIPRP2 (pancreatic lipase related protein 2 (gene/pseudogene))
- PNPLA3 (patatin like domain 3, 1-acylglycerol-3-phosphate O-acyltransferase)
- PNPLA4 (patatin like domain 4, phospholipase and triacylglycerol lipase)
- SLC27A1 (solute carrier family 27 member 1)
